Organism: Homo sapiens
Source: Harmonizome dataset TargetScan Predicted Nonconserved microRNA Targets
Set type: microRNA
Association: target gene-microRNA associations predicted using nonconserved miRNA seed sequences
Measurement: association by computational motif search

Genes (302):
PRIMPOL, UFM1, MAEA, THUMPD2, CEP55, FXR1, FAM3B, IFNA2, ABCC4, CD2AP, VEZF1, HNRNPF, TEX15, DEFB4A, DEFB4B, CALCRL, TMED7-TICAM2, DEPP1, N4BP2L1, TICAM2, CYP2J2, MMP12, ALG14, CCDC90B, TRPA1,
PAPPA2, CA2, ZNF226, HGF, RAB22A, PRR23B, GPR34, QRFPR, CDCA7, USP48, PFKFB2, CCNG1, KRTAP5-11, SKIC3, SNX16, SCN7A, MPP3, CAMSAP2, RASSF6, NOXRED1, QSER1, ZBED4, ALS2, GLRA3, CSMD3,
TRDMT1, SIRT2, SOWAHD, IKZF2, PPM1K, SELENOP, LRBA, KLHL30, CEP128, GFRA2, RAB27B, DST, SCAMP1, USP44, EMP1, CLEC9A, CCL18, GOLPH3, ZNF470, SEC22C, CREM, LAMP3, CLEC2B, PTPRQ, IL38,
DHX35, PSG1, CLDN22, PPIC, GMNC, TNNI1, LACC1, ARSJ, PLCB1, ZNF660, RAB2A, PNMA1, CHMP2B, HMGN4, CAMSAP1, SLC2A9, ZNF805, SERPINE1, METTL8, HEY1, GALNT5, SMC4, FREM2, ZMAT4, BACH1,
UBE2Q2, SLC26A7, PLEKHA1, TRIM35, GALK2, FAM3C, CAPN2, ATP6V0D2, PARPBP, PDGFC, PSG4, AVPI1, PSG8, CMTM8, FKBP14, HDAC9, WNK3, NFKB1, CSTF2T, HNMT, PM20D2, SOCS5, ISM2, R3HCC1L, BLOC1S6,
AFF1, UGT2A3, TMEM17, ABCC5, SLC30A2, TARDBP, NF1, EYA4, ACTBL2, PTAR1, DQX1, SLC5A12, HAUS8, PABPN1L, WDR17, RNASEH2C, RIMOC1, SVOPL, MAL2, PARD3, MAP7D3, CDCA3, CD164, REC8, CRY1,
MAP3K20, CELSR1, INSIG2, MSL3, PHLDB2, TMEM192, BEX1, PRDM1, ZNF197, STK39, CECR2, NDUFAF5, FOXN3, CRBN, SPATA31J1, TMSB15B, LAX1, TMSB15A, ANXA7, GYPE, NRXN1, MPHOSPH8, TOX3, ITIH5, KATNBL1,
GRIN2A, TLR8, DENND6A, ABCC1, USP12, GTF3C3, KLF11, FSTL3, EN2, ZNF382, OSBPL11, PDZD2, KLLN, CLK4, CALCR, TPD52, SLC11A2, IQGAP2, SLC35F3, DMAC1, PLPP5, ANKRD33B, POLDIP2, POLQ, PPP1R2,
PAGR1, TCEAL7, METTL2B, PRSS23, METTL2A, KCNV1, LYPLA1, FSTL5, SMAD5, MECP2, USP53, TFAM, ERMP1, LMNTD2, HSBP1, MYLK, DNMBP, PDHX, ZNF480, POGZ, GNS, GAB1, MAP2K7, PRR5L, MAST4,
HINT3, MTURN, DPPA4, CHCHD3, ALCAM, KIF1B, CCDC88A, CDCA4, SIRPG, LOC100505549, PLEKHH2, KCTD15, HEG1, LRRTM2, SIK3, OGA, ATP6V1C2, ARMCX2, TBX5, GPAM, SPIDR, OXA1L, CAMKMT, ZIC5, MED14,
YPEL1, CCDC77, SLC4A5, PLXDC1, FAM177A1, NSD2, ARHGEF38, CD86, CALD1, AMDHD1, PHF12, EGLN1, NDFIP1, TRAM2, TGIF2LX, ZSCAN22, PHYHIPL, ASPH, YY2, LEF1, SLC14A1, H2BC6, TMEM177, STAU2, HDDC2,
NLGN3, ETF1, TMEM161B, TGIF2LY, VPS37C, TBR1, SLC16A9, SLC25A40, CLSTN2, SLC36A4, SLAMF7, TSPAN2, ABITRAM, PI4K2B, CLDN2, IGLL1, CCDC12, ANKRD40, CRIP1, ENPP6, NQO1, ZNF561-AS1, KITLG, DBT, PCDH8,
KLHL13, PANX3

Set: hsa-miR-299-5p
Link: http://www.targetscan.org/cgi-bin/targetscan/vert_70/targetscan.cgi?mirg=hsa-miR-299-5p
